Set: MAFK IMR-90 hg19
Species: Homo sapiens
Database: Enrichr library ENCODE TF ChIP-seq 2015
Set type: target genes near binding peaks of a transcription factor in ChIP experiments
Resource: http://genome.ucsc.edu/ENCODE/downloads.html

Genes (1999):
AARS1, ABCA11P, ABCA15P, ABCA17P, ABCA3, ABCB8, ABCC4, ABCD3, ABCE1, ABCF3, ABCG1, ABCG2, ABHD17B, ABHD2, ABI3BP, ABL1, ABLIM1, ABRACL, ABRAXAS1, ACAD9, ACADVL, ACAT2, ACE, ACER2, ACOT2,
ACOT8, ACTA2, ACTB, ACTG2, ACTR1A, ACTR1B, ACYP2, ADAM9, ADAMTS12, ADAMTS17, ADAT3, ADD3, ADGRF3, ADI1, ADRB2, ADRM1, ADSS1, AEBP2, AFF1, AFG2A, AGA, AGFG1, AGFG2, AGL, AGPAT1,
AGTRAP, AHCYL1, AHI1, AHI1-DT, AHSP, AIFM2, AIMP2, AIRIM, AKNA, AKT1S1, ALAD, ALCAM, ALDH6A1, ALG13, ALG14, ALG2, ALG8, ALKBH3, ALS2, ALX3, AMBP, AMBRA1, AMD1, AMOTL1, ANAPC10,
ANKRD1, ANKRD12, ANKRD40, ANKS1A, ANO6, ANO8, ANXA11, ANXA2, ANXA2R, ANXA7, AP1AR, AP1G1, AP1M1, AP2B1, AP3D1, AP3M2, AP3S2, AP4B1, AP5S1, AP5Z1, APBB3, APOBEC3A, APOC1P1, APOL2, APOO,
APRT, ARAP2, ARAP3, ARF4, ARFGAP2, ARFIP2, ARGLU1, ARHGAP19, ARHGAP19-SLIT1, ARHGAP22, ARHGAP31, ARHGEF12, ARHGEF26, ARHGEF26-AS1, ARHGEF9, ARID4A, ARID4B, ARIH2, ARL15, ARL16, ARL2, ARL2-SNX15, ARL5A, ARL5B, ARL6IP1,
ARMC5, ARMCX3, ARMH3, ARRDC2, ARRDC3, ARRDC4, ASAP1, ASB6, ASCC1, ASF1B, ASNSD1, ASPA, ASPM, ASXL2, ATAD2, ATAD2B, ATAD3A, ATF5, ATF6, ATF6B, ATF7IP, ATG4A, ATG4C, ATL3, ATP10D,
ATP1A1, ATP5F1B, ATP5F1D, ATP5MC2, ATP5ME, ATP6V0D1, ATP6V1D, ATP6V1G1, AUP1, AURKAP1, AXIN2, B3GALT2, B4GALNT1, BABAM1, BACE1, BAZ2A, BBLN, BBS10, BCAS2, BCKDHB, BCL10, BCL2A1, BCL2L11, BCL9, BDKRB2,
BDNF, BEND6, BEND7, BEST1, BFSP1, BIRC2, BIRC6, BLCAP, BLMH, BLOC1S2, BLOC1S3, BMAL1, BMF, BMS1, BNIP1, BNIP3, BORCS6, BPIFA1, BRIP1, BTAF1, BTBD18, BTBD7, BTD, BTN3A1, BTN3A3,
BTRC, C11ORF48, C11orf58, C12orf57, C15orf61, C16orf95, C17orf67, C1GALT1, C1orf216, C1orf220, C1orf50, C1QB, C1QBP, C1QC, C1QTNF2, C1S, C20orf141, C20orf96, C21orf58, C2CD5, C2orf76, C3AR1, C5orf15, C5orf34, C5orf52,
C6orf132, C9orf43, C9orf85, CACTIN, CALD1, CALHM3, CALHM5, CANX, CARD6, CARD8, CARD8-AS1, CARMN, CASC3, CASKIN2, CASP10, CASP14, CASP4, CASS4, CATSPERG, CAVIN3, CBLL1, CBR1, CBR3, CC2D2B, CCDC102B,
CCDC12, CCDC122, CCDC138, CCDC142, CCDC174, CCDC186, CCDC191, CCDC32, CCDC69, CCDC7, CCDC80, CCDC83, CCDC86, CCDC89, CCL2, CCL7, CCL8, CCNB1IP1, CCND1, CCNI, CCSER2, CCT3, CCT8, CD320, CD68,
CDC20B, CDC25B, CDC25C, CDC37L1, CDC42BPA, CDC50A, CDC73, CDCA2, CDH13, CDIP1, CDK15, CDK16, CDKN1B, CDKN2C, CDS2, CDV3, CEBPZ, CENPF, CENPL, CEP120, CEP135, CEP152, CEP170, CEP20, CEP70,
CEP78, CEP95, CES1P2, CFAP210, CFAP43, CFH, CFLAR, CH25H, CHAC1, CHD1L, CHD4, CHGA, CHIC2, CHM, CHMP1B, CHMP3, CHMP4A, CHRNA1, CHST7, CIAO2A, CIBAR1, CIBAR1-DT, CIDEB, CIMAP1C, CIRBP-AS1,
CISD1, CISD2, CIT, CKAP2, CLCC1, CLCF1, CLCN3, CLDN12, CLDN22, CLEC2B, CLEC7A, CLINT1, CLK1, CLTC, CLU, CNBP, CNOT10, CNOT12, CNOT3, COG3, COG8, COL12A1, COL5A2, COPZ1, COQ7,
COX14, COX16, COX8A, CPA4, CPEB2, CRABP2, CRADD, CREBZF, CRTC2, CRYAA, CRYAB, CRYBA2, CRYBB2P1, CRYGS, CRYM, CSDC2, CSF1, CSHL1, CSNK1A1, CSNK1G3, CSTF3, CSTPP1, CTBP2, CTH, CUTA,
CWC22, CWC25, CXCL8, CXorf58, CXXC1P1, CYB561A3, CYCS, CYLD, CYP20A1, CYP27C1, CYP46A1, CYREN, DAAM2, DAB2, DACT3, DAD1, DAP3, DARS2, DBF4B, DBP, DCAF1, DCAF11, DCLRE1B, DCN, DCP1A,
DDIT4, DDX18, DDX19A, DDX21, DDX27, DDX39A, DDX41, DDX5, DDX60, DEAF1, DECR1, DEK, DENND2D, DENND4C, DGCR5, DGCR6L, DGUOK, DHFR2, DHX38, DHX8, DISP1, DKC1, DKK1, DLEU1, DLEU2,
DLG4, DLGAP1-AS1, DMAC2, DNAI1, DNAI3, DNAJB12, DNAJB13, DNAJB2, DNAJC2, DNAJC25, DNAJC25-GNG10, DNAJC7, DNASE2B, DNM3OS, DNPH1, DOCK4, DOCK7, DOHH, DOK4, DOLPP1, DPH3, DPRXP4, DPY19L3, DPYD, DSE,
DST, DTL, DUSP11, DUSP23, DUSP6, DYNLRB1, DYNLRB2, DYNLT4, E2F4, E2F6, EAF2, EAPP, EARS2, EBLN3P, ECH1, ECHDC1, ECPAS, EDC4, EDEM2, EDEM3, EEA1, EEF1G, EEF2, EEF2K, EEIG2,
EFNB1, EFS, EHD4, EID2B, EIF2A, EIF2AK3, EIF2B3, EIF2B5, EIF2S1, EIF3A, EIF3F, EIF4A3, EIF4B, EIF5A2, ELAC1, ELL, ELOVL1, ELP2, EMC10, EMC4, EMC9, EME1, EMG1, EML3, EMP1,
ENSA, ENTPD7, EPB41L2, EPB41L4A-AS1, EPRS1, EPS15L1, EPSTI1, ERCC1, ERCC4, ERCC5, ERCC6, ERMN, ESCO1, ESPL1, ETV1, ETV5, EVI5L, EWSR1, EXO1, EXOC4, EXOC8, EXOSC1, F2RL2, FAF2, FAM110A,
FAM114A2, FAM120AOS, FAM13B, FAM167A, FAM168B, FAM171A2, FAM204A, FAM216A, FAM219A, FANCC, FANCG, FANCI, FAP, FAS-AS1, FASTKD5, FBXL17, FBXL4, FBXO16, FBXO3, FBXO4, FBXO40, FBXO9, FECH, FEM1A, FEM1C,
FEN1, FGF5, FGL2, FHIP1A, FHIP1B, FHIP2A, FKBP5, FLCN, FLJ40852, FLVCR1, FLVCR1-DT, FMC1, FMN1, FMO1, FMO4, FN1, FNDC3B, FNTA, FOXD1, FOXL1, FOXN2, FOXP4, FRG1, FRS3, FRY,
FSBP, FTSJ1, FTSJ3, FUCA2, FUT2BP, FYN, FZD1, G3BP1, G3BP2, GABARAPL1, GABPB2, GABRR2, GABRR3, GADD45A, GAPDH, GAR1, GARIN2, GARIN5A, GART, GATB, GBP1, GBP6, GCC2, GCLM, GCNT1,
GDI2, GDPD1, GDPD4, GFER, GFM2, GGA2, GGCT, GGPS1, GGT7, GH1, GH2, GHITM, GINS3, GJA1, GKN1, GLA, GLCCI1, GLIPR1, GLIPR1L1, GLIPR1L2, GLMP, GLO1, GLRX, GLS, GM2A,
GMPR2, GNA12, GNAL, GNAS-AS1, GNE, GNG11, GNG5, GNPDA1, GNPNAT1, GOLGA1, GOLGA2, GOLGB1, GOLPH3L, GOLT1B, GOPC, GOT1, GPALPP1, GPCPD1, GPER1, GPHN, GPN1, GPN3, GPR135, GPR137C, GPR141,
GPR176, GPR25, GPR39, GPRASP3, GPX8, GRB2, GSR, GSTA1, GSTA2, GSTA4, GSTP1, GTF2A1, GTF2F2, GTPBP1, GTPBP10, GTPBP3, GXYLT2, GYG1, GYPC, H1-1, H2AC20, H2AC21, H2AC8, H2AZ2, H2BC10,
H2BC21, H2BC3, H2BC5, H2BC6, H2BC8, H2BC9, H3C10, H3C2, H3C3, H4C1, H4C16, H4C4, H4C8, HACD4, HACL1, HAO2, HCG25, HDGFL2, HEATR5A, HECTD3, HECTD4, HELB, HEMK2, HEPN1, HERC1,
HEYL, HGS, HINT2, HIRIP3, HK2, HLA-DRB6, HLA-E, HMBOX1, HMGCR, HMGN2P46, HMMR, HMOX1, HNMT, HNRNPC, HNRNPD, HNRNPH1, HNRNPH2, HNRNPLL, HNRNPR, HOMER1, HP1BP3, HPF1, HPS4, HRH1, HSD17B12,
HSP90AB1, HTATIP2, HTR1D, HTR2A, HTRA2, HYAL3, IARS1, IBA57, ID2, IDE, IDH1, IFI16, IFI6, IFIT1, IFIT2, IFIT3, IFNAR1, IFNGR2, IFRD1, IFT56, IFT74, IFT88, IGF1, IGFALS, IKBKE,
IKBKG, IL10, IL12A, IL22, IL31RA, IL32, IL5, IL6, IL7R, ILF3, IMMT, INCENP, INHBA, INMT, INMT-MINDY4, INO80, INO80B, INO80B-WBP1, INO80E, INSIG2, INTS3, INTS4, INTS7, INTS9, IQCB1,
ISCA1, ISG20, ISL2, ISOC2, IST1, ITGA3, ITGB2, ITIH4, JAG1, JARID2, JKAMP, JMY, JOSD2, KAT6A, KATNB1, KBTBD7, KCNA1, KCNAB3, KCNF1, KCNJ13, KCNMB2, KCTD11, KCTD16, KCTD9, KDM6A,
KDM8, KEL, KHDC4, KHDRBS1, KHSRP, KIAA0319L, KIAA0513, KIAA0825, KIF18A, KIF20B, KIZ, KLF12, KLF6, KLHL15, KLHL2, KLHL24, KLHL28, KLRD1, KPNA4, KRT10, KRT10-AS1, KRT6C, KRTAP22-1, KRTAP4-2, KRTAP4-6,
KRTCAP2, KY, L3HYPDH, LACC1, LAMA4, LAMTOR5, LAPTM4A, LARP4, LBR, LCA5, LCLAT1, LCMT1, LCOR, LDHA, LENG1, LGALS1, LIMS1, LIN52, LIN54, LINC-PINT, LINC00102, LINC00114, LINC00265, LINC00410, LINC00547,
LINC01546, LINC01555, LINC02693, LINC02694, LINC02716, LINC02817, LINC02913, LIX1L, LLPH, LMBR1, LMCD1, LMNA, LMO4, LMOD1, LMTK2, LNP1, LOC100009676, LOC100128682, LOC100128788, LOC100129387, LOC100129518, LOC100129662, LOC100129716, LOC100129917, LOC100130264,
LOC100130581, LOC100130880, LOC100130992, LOC100132273, LOC100132891, LOC100132987, LOC100133286, LOC100190939, LOC100216001, LOC100240734, LOC100271702, LOC100271832, LOC100287314, LOC100288069, LOC100288428, LOC100289361, LOC100292680, LOC100379224, LOC100505478, LOC100505658, LOC100505687, LOC100505702, LOC100505738, LOC100505783, LOC100506033,
LOC100506083, LOC100506190, LOC100506233, LOC100506314, LOC100506649, LOC100506686, LOC100506746, LOC100506757, LOC100506795, LOC100506804, LOC100506810, LOC100506835, LOC100506866, LOC100506939, LOC100507127, LOC100507156, LOC100507250, LOC100507300, LOC100507373, LOC100507392, LOC100507495, LOC100652759, LOC145783, LOC147727, LOC150197,
LOC150381, LOC150776, LOC151475, LOC152225, LOC284023, LOC284080, LOC284408, LOC284751, LOC285540, LOC286059, LOC286238, LOC286467, LOC338739, LOC340037, LOC340544, LOC389043, LOC400752, LOC400891, LOC401463, LOC440028, LOC550643, LOC642236, LOC643542, LOC643733, LOC644656,
LOC644838, LOC645434, LOC645513, LOC646324, LOC646626, LOC646999, LOC647323, LOC647979, LOC653513, LOC728730, LOC728743, LOC729013, LOC729506, LOC729739, LOC729852, LOC730159, LOC730755, LOC92249, LOX, LPAR6, LPP, LPP-AS2, LRCH3, LRP12, LRP1B,
LRRC28, LRRC47, LRRC4C, LRRC8B, LRRFIP2, LRRK2, LRRTM2, LRTOMT, LSM6, LSMEM1, LTB4R, LTN1, LUC7L, LUC7L2, LURAP1, LURAP1L, LUZP1, LUZP2, LY6K, LY96, LYPLA1, LYRM2, LYRM7, MAD1L1, MAGEH1,
MAGI2-AS3, MALAT1, MANEA, MAP1LC3B2, MAP2K3, MAP2K4, MAP2K6, MAP3K3, MAP4K3, MAPK13, MAPK1IP1L, MAPKBP1, MAPRE3, MARCHF4, MARK3, MARS2, MATR3, MBD1, MCM2, MCMBP, MCTS2, MDC1, ME1, MED27, MED8,
MEGF9, MEOX1, MEPCE, MESTIT1, METTL13, METTL15, METTL25B, METTL3, MEX3B, MFAP1, MFAP2, MFAP3, MFSD12, MGAT4C, MGC15885, MGST3, MIA2, MIDN, MIEN1, MIIP, MIMS1, MINDY1, MINDY2, MIPEP, MIR106A,
MIR106B, MIR1277, MIR1288, MIR1296, MIR1298, MIR1468, MIR148B, MIR155, MIR181A2HG, MIR18B, MIR199A2, MIR19B2, MIR20B, MIR21, MIR2110, MIR2117, MIR23C, MIR25, MIR298, MIR29A, MIR30C1, MIR3175, MIR3187, MIR31HG, MIR3620,
MIR3661, MIR3666, MIR3678, MIR374A, MIR3973, MIR3978, MIR4253, MIR4268, MIR4271, MIR4282, MIR4435-1, MIR4435-2, MIR4518, MIR4522, MIR4657, MIR4710, MIR4727, MIR4738, MIR4754, MIR4798, MIR4799, MIR486-1, MIR545, MIR548AJ2, MIR548AL,
MIR548Q, MIR570, MIR573, MIR583, MIR611, MIR639, MIR93, MIS18A, MKLN1, MLKL, MMP13, MMP14, MMP9, MOB1A, MON1B, MOSMO, MPND, MPV17L2, MR1, MROH8, MRPL17, MRPL24, MRPL27, MRPL32, MRPL35,
MRPL4, MRPL47, MRPL52, MRPL53, MRPS21, MRPS23, MSANTD4, MSN, MT1E, MT1X, MTAP, MTF2, MTFR2, MTHFS, MTPAP, MVB12A, MVD, MXD1, MXD4, MXRA8, MYG1, MYH9, MYL6, MYOM3, MYPOP,
MZT2A, NAA80, NABP1, NABP2, NACA, NACC1, NAP1L1, NBEAL1, NCAN, NCDN, NCK1, NCKAP1, NCLN, NDUFA11, NDUFA6, NDUFAB1, NDUFAF7, NDUFB11, NDUFB5, NDUFB9, NDUFS5, NECTIN2, NEDD8, NEDD8-MDP1, NF2,
NFATC2IP, NFE2L1, NFIA, NFKBIB, NFRKB, NGDN, NGLY1, NIBAN2, NIP7, NKIRAS2, NLRP1, NMI, NMRAL2P, NMRK1, NOA1, NOD1, NOL3, NOL6, NOLC1, NPC1, NPHP3, NPHP3-ACAD11, NPHP3-AS1, NPLOC4, NQO1,
NR1D1, NR2F2, NR3C2, NRARP, NRDC, NSA2, NSMCE3, NSUN3, NT5E, NUBP1, NUDCD2, NUDT15, NUDT6, NUF2, NUFIP1, NUFIP2, NUMA1, NUMBL, NUP107, NUP160, NUP42, NUP43, NUP54, NUPR1, NUS1,
NUSAP1, NWD1, NXPE3, NYX, OCIAD1, OGN, OGT, OIP5, OLMALINC, OPA3, OR10X1, OR1J1, OR2F2, OR4K17, OR4K2, OR4X1, OR51B2, OR51E2, OR5K3, OR8B3, OR8B4, OR8G2P, ORC2, ORC3, ORMDL1,
OSBP, OSBPL10, OSER1, OSGIN1, OSR1, OSR2, OSTC, OSTF1, OTUD6B, OXNAD1, OXSM, OXTR, P2RY1, P3H1, P3H3, P3H4, P4HB, PABIR3, PAFAH1B1, PALM2AKAP2, PAM, PAN3-AS1, PANX1, PANX2, PAPOLA,
PARN, PARP1, PART1, PC, PCBP1-AS1, PCBP2, PCDH18, PCDHGC5, PCF11, PCNA, PCNP, PCNT, PCYOX1L, PCYT1A, PDC, PDCD1LG2, PDCD4, PDE4D, PDIA4, PDK1, PDXK, PDZRN3, PES1, PEX13, PEX5,
PEX6, PFKM, PFN1, PGD, PGK1, PHB2, PHKG2, PHLDA1, PHOSPHO2, PHOSPHO2-KLHL23, PI4K2A, PIGO, PIK3C3, PIKFYVE, PIN1, PIP4P1, PIP4P2, PIPOX, PIR, PJA2, PKD1L1-AS1, PKNOX1, PLA2G15, PLA2G6, PLAA,
PLAC8, PLEKHA8P1, PLEKHG1, PLEKHG4, PLEKHG5, PLEKHH3, PLGRKT, PLN, PLSCR3, PLXNA2, PM20D1, PMFBP1, PMM1, PMPCB, PMS1, PMS2, PMVK, POC5, POFUT1, POLA2, POLB, POLE3, POLR1F, POLR2A, POLR2J4,
POLR3B, POLR3C, POLR3E, POLR3H, POLRMT, POP5, PPARD, PPCDC, PPIG, PPIL1, PPP1R15A, PPP1R21, PPP1R3C, PRDM4, PRDX5, PRECSIT, PRICKLE2, PRKAB1, PRKACB, PRKAG1, PRKAR1A, PRKG1, PRMT1, PRMT5, PRO0611,
PROSER3, PRPF19, PRR11, PRR34, PRUNE1, PSAP, PSMA2, PSMA3, PSMA3-AS1, PSMA4, PSMA6, PSMA7, PSMB1, PSMB10, PSMB4, PSMB5, PSMB6, PSMC1, PSMC2, PSMC5, PSMD1, PSMD10, PSMD11, PSMD12, PSMD14,
PSMD3, PSMD4, PSMD6, PSMD7, PTGES3, PTMA, PTPN9, PTPRQ, PTRH2, PTX3, PUM3, PURB, PWP2, PXDC1, PXDNL, PYGL, PYROXD2, PYY2, QPCTL, QTMAN, QTRT2, R3HDM1, RAB27B, RAB30, RAB39B,
RAB40C, RAB5B, RAB5IF, RAB6A, RABEPK, RABGGTB, RAD23B, RAE1, RAF1, RALB, RALGDS, RANBP2, RAP2C, RAPGEF6, RAPH1, RARS2, RASAL3, RBCK1, RBFOX2, RBM10, RBM27, RBM41, RBM8A, RBMS3, RBMX2,
RBMXL3, RCHY1, RCOR1, RECQL, REPS1, RESF1, RETREG2, RETREG3, REX1BD, REXO4, RFK, RFLNA, RFWD3, RFX2, RFX3, RGMB, RGS2, RGS5, RHBDD3, RHCG, RHEB, RHOA, RHOQ, RIC8A, RIN1,
RIN2, RLIG1, RND1, RNF113B, RNF115, RNF5P1, RNF7, RNMT, RNU4ATAC, ROM1, RP1, RPA2, RPL24, RPL27, RPL7, RPLP0, RPP14, RPS15A, RPS26, RPS27L, RPS4X, RPS5, RPS6KC1, RPS8, RRAS,
RRP1, RRP36, RSL1D1, RSRC1, RTCA, RTF2, RTN4RL2, RUFY3, RUMY2, RUNX1, RWDD1, RWDD3, SAMTOR, SBF2, SCAF11, SCAI, SCAMP4, SCAND1, SCAND3, SCARNA20, SCARNA3, SCARNA9, SCD, SCGB2A1, SCML1,
SCN1A, SCN9A, SCOC, SDCCAG8, SEC14L1, SEC22B, SEC23A, SEC24C, SEC24D, SEC61B, SEC61G, SELENOI, SELENOK, SELENOP, SEM1, SEMA6C, SENP1, SENP7, SEPHS2, SEPSECS, SEPTIN7P9, SERP1, SERPINB8, SET, SETX,
SEZ6, SF3B1, SF3B5, SF3B6, SFR1, SGK2, SGMS2, SH2D2A, SH3RF2, SHISAL1, SHLD2, SIDT2, SIGLEC9, SIKE1, SIRT2, SKA1, SKA2, SKAP2, SKIDA1, SLC10A7, SLC11A2, SLC1A3, SLC22A17, SLC25A26, SLC25A28,
SLC25A45, SLC2A3, SLC30A4, SLC30A5, SLC30A7, SLC33A1, SLC35A4, SLC35E4, SLC35F5, SLC38A6, SLC38A9, SLC39A6, SLC43A1, SLC5A12, SLC7A11, SLC7A5P2, SLC9A1, SLC9B1, SLC9C2, SLEAR, SLF1, SLFN5, SLTM, SMAD1, SMAD5-AS1,
SMARCAD1, SMARCAL1, SMO, SMR3B, SNAI3-AS1, SNAPC5, SND1, SNHG20, SNHG4, SNHG7, SNORA50C, SNORA70B, SNORA71A, SNORD104, SNORD105, SNORD11, SNORD114-27, SNORD12, SNORD12B, SNORD12C, SNORD139, SNORD19B, SNORD24, SNORD44, SNORD61,
SNORD71, SNORD78, SNORD79, SNORD93, SNRPA1, SNRPD2, SNTB2, SNU13, SNX13, SNX18, SNX24, SOCS4, SOD1, SON, SP1, SP140L, SPAG5, SPAG5-AS1, SPATA2, SPATA24, SPATA41, SPG11, SPG21, SPIN2B, SPRTN,
SPRY1, SPTA1, SPTY2D1, SRP68, SRPK1, SRPX2, SRRD, SRRM1, SRRM2, SRSF2, SRSF7, SRSF8, SRXN1, SS18L1, SS18L2, SSBP1, ST7-AS1, ST7-OT4, STAG1, STAM, STAT1, STAT2, STC2, STIL, STX4,
STX7, STYK1, STYX, SUCO, SUFU, SUGT1P1, SULT1A2, SUPT16H, SUPT3H, SWI5, SYAP1, SYNCRIP, SYNGR4, SYNRG, SYT2, SYTL1, SZT2, TAF10, TAF11, TAF1A, TAF5, TAF7, TANGO6, TASOR2, TATDN1,
TBC1D12, TBC1D17, TBC1D20, TBK1, TBL1X, TBX2, TBX3, TCAIM, TCEANC2, TCF12, TCIM, TCN2, TCTA, TCTN2, TDG, TDRD3, TDRP, TECR, TEFM, TENM2, TENT5A, TENT5C, TESK2, TEX10, TEX19,
TEX21P, TFAM, TFAP4, TFG, TFPI2, THAP12, THAP6, THAP8, THOC1, THUMPD3, TIMM10B, TINF2, TLN2, TLR6, TLX2, TM2D2, TM4SF1, TMCO4, TMED4, TMEFF2, TMEM106B, TMEM138, TMEM143, TMEM156, TMEM168,
TMEM187, TMEM192, TMEM212, TMEM244, TMEM258, TMEM37, TMEM39A, TMEM41B, TMEM59, TMEM80, TMEM87A, TMPRSS12, TMPRSS9, TMSB4X, TMT1A, TMX3, TNFRSF21, TNFSF9, TNKS2, TNPO1, TNRC6A, TNS3, TOGARAM1, TOMM5, TOMM70,
TOR1AIP1, TPCN2, TPST1, TPT1, TRAFD1, TRAM1L1, TRAPPC13, TRAPPC6A, TRERF1, TREX1, TRIB1, TRIM11, TRIM16L, TRIM32, TRIM38, TRIM44, TRIM46, TRIM47, TRIM5, TRIM55, TRIM67, TRIP6, TRMT1, TRMT112, TRMT5,
TRPM7, TSC22D4, TSLIG3B, TSPYL1, TSPYL2, TSR2, TTC29, TTC31, TTC9C, TTR, TUBA1C, TUBA4B, TUBB3, TUBG1, TUFM, TVP23B, TWF1, TXLNG, TXN, TXNDC11, TXNDC12, TXNDC16, TXNDC5, TXNDC9, TXNIP,
TXNL4A, TYK2, U2AF2, U2SURP, UACA, UBAC2, UBAC2-AS1, UBALD2, UBAP1, UBC, UBE2A, UBE2D3, UBE2E1, UBE2E3, UBE2MP1, UBE2Q2P1, UBE2Z, UBFD1, UBOX5, UBP1, UBQLN1, UBXN7, UCHL1, UCHL3, UFM1,
UGDH, UNC79, UNK, UOX, UQCC3, URM1, UROD, USF3, USO1, USP14, USP51, USP54, USPL1, UTP25, UTP3, UTRN, UTS2B, VAMP1, VAT1L, VBP1, VCAN, VCP, VIM, VIT, VLDLR,
VMAC, VMP1, VPS26C, VPS35L, VPS39, VPS4A, VPS53, VSIG1, VTA1, VTRNA1-2, VWA5A, WARS2, WASHC4, WBP1, WBP4, WDFY1, WDFY3-AS2, WDHD1, WDR38, WDR7, WDR75, WDR76, WDR81, WDR83OS, WDR89,
WHAMM, WNK1, WRAP73, WSB1, WWOX, WWP2, XIST, XK, XPO1, XPO4, XPOT, XRN2, YBEY, YIF1A, YIPF5, YKT6, YPEL5, YTHDC2, YY1AP1, ZBED5, ZBTB32, ZBTB4, ZBTB8A, ZC2HC1C, ZC3H11A,
ZC3H6, ZCCHC2, ZCCHC8, ZCWPW1, ZDHHC16, ZFAND2A, ZFAND5, ZFP2, ZKSCAN2, ZMYM6, ZNF106, ZNF141, ZNF143, ZNF155, ZNF213, ZNF217, ZNF22-AS1, ZNF221, ZNF225, ZNF226, ZNF234, ZNF256, ZNF260, ZNF277, ZNF281,
ZNF3, ZNF335, ZNF33B, ZNF350, ZNF354B, ZNF362, ZNF37A, ZNF383, ZNF407, ZNF410, ZNF414, ZNF44, ZNF443, ZNF445, ZNF45, ZNF473CR, ZNF474, ZNF484, ZNF502, ZNF503, ZNF503-AS2, ZNF516, ZNF518A, ZNF532, ZNF543,
ZNF563, ZNF575, ZNF586, ZNF589, ZNF616, ZNF646, ZNF668, ZNF678, ZNF711, ZNF713, ZNF770, ZNF772, ZNF789, ZNF843, ZNF860, ZNF862, ZNF93, ZNFX1, ZRANB3, ZSCAN2, ZSWIM3, ZSWIM8, ZW10, ZXDB
